intramolecular phosphotransferase activity
Homo sapiens, Gene Ontology annotations

Catalysis of the transfer of a phosphate group from one position to another within a single molecule.

Identifier: GO:0016868
Synonyms: intramolecular transferase activity, phosphotransferases; phosphomutase activity; phosphotransferase activity, with regeneration of donors, apparently catalyzing intramolecular transfers
Parent terms: is a intramolecular transferase activity
Child terms with annotated genes: bisphosphoglycerate mutase activity (4); phosphoacetylglucosamine mutase activity (1); phosphoglucomutase activity (3); phosphomannomutase activity (2); phosphoglycerate mutase activity (4); phosphopentomutase activity (1)
Aspect: molecular function
Evidence codes: IEA electronic annotation

Genes annotated directly: enables, IEA (9):
PGAM4, PGM2, PGM5, PGAM2, PGM2L1, BPGM, PGM1, PGM3, PGAM1

Further genes annotated to more specific terms (2):
PMM1, PMM2
